# TG(18:2(9Z,12Z)/14:0/20:2n6)

Organism: Homo sapiens
Source: Harmonizome dataset HMDB Metabolites of Enzymes
Set type: metabolite
Association: protein-metabolite associations by manual literature curation
Measurement: association by literature curation

Genes (34):
APOA1, APOA4, APOA5, APOB, APOC3, APOE, CD36, CEL, CES1, CETP, CPT1A, CPT1B, CPT2, DGAT1, DGAT2, LIPA, LIPC, LIPE, LIPF, LIPG, LPL, MGLL, MOGAT1, MOGAT2, MOGAT3,
MTTP, P4HB, PLB1, PNLIP, PNLIPRP1, PNLIPRP2, PNPLA3, PNPLA4, SLC27A1

Link: http://www.hmdb.ca/metabolites/HMDB52398
